# pantothenate transmembrane transporter activity

Organism: Rattus norvegicus
Source: Gene Ontology annotations
Aspect: molecular function
Evidence codes: IEA electronic annotation; ISO sequence orthology

Enables the directed movement of pantothenate across a membrane. Pantothenate is the anion of pantothenic acid, the amide of beta-alanine and pantoic acid; it is a B complex vitamin that is a constituent of coenzyme A and is distributed ubiquitously in foods.

Genes annotated directly (1):
- Slc5a6 (solute carrier family 5 member 6): enables, IEA; ISO

Identifier: GO:0015233
Synonyms: vitamin B5 transmembrane transporter activity
Parent terms: is a monocarboxylic acid transmembrane transporter activity; is a modified amino acid transmembrane transporter activity; is a vitamin transmembrane transporter activity
